Organism: Rattus norvegicus
Source: Reactome, Enrichment Map gene sets
Note: members projected from human orthologs

Genes (11):
- Snrpb (small nuclear ribonucleoprotein polypeptides B and B1)
- Lsm10 (LSM10, U7 small nuclear RNA associated)
- Ncbp1 (nuclear cap binding protein subunit 1)
- Zfp473 (zinc finger protein 473)
- Snrpf (small nuclear ribonucleoprotein polypeptide F)
- Slbp (stem-loop histone mRNA binding protein)
- Snrpd3 (small nuclear ribonucleoprotein D3 polypeptide)
- Lsm11 (LSM11, U7 small nuclear RNA associated)
- Ncbp2 (nuclear cap binding protein subunit 2)
- Snrpg (small nuclear ribonucleoprotein polypeptide G)
- Snrpe (small nuclear ribonucleoprotein polypeptide E)

Pathway: SLBP Dependent Processing of Replication-Dependent Histone Pre-mRNAs
Identifier: R-RNO-77588.1
